nurd complex
Homo sapiens, Harmonizome dataset COMPARTMENTS Curated Protein Localization Evidence Scores

An approximately 2 MDa multi-subunit complex that exhibits ATP-dependent chromatin remodeling activity in addition to histone deacetylase (HDAC) activity, and has been shown to establish transcriptional repression of a number of target genes in vertebrates, invertebrates and fungi. Amongst its subunits, the NuRD complex contains histone deacetylases, histone binding proteins and Mi-2-like proteins. (Gene Ontology, GO_0016581)

Set type: cellular component
Association: protein-cellular component associations by integrating evidence from manual literature curation
Measurement: association by literature curation

Genes (13):
GATAD2A HDAC1 HDAC2 RBBP4 RBBP7 MTA2 CHD4 MBD3 CHD5 CHD3 CSNK2A1 MTA1 SALL1
